Gene set: Brain Edema
Species: Homo sapiens
Database: Harmonizome dataset DisGeNET Gene-Phenotype Associations
Link: https://www.disgenet.org/browser/0/1/0/C1527311
Set type: phenotype
Association: gene-phenotype associations curated from genetic association studies
Measurement: genetic association by data aggregation from genome-wide association and other genetic association studies

Genes (30):
MYLK CXCL2 S100B PLAU F2R SLC7A11 TNF ICAM1 EDN1 DMD CACNA1A NOS2 SERPINE2 PLAT F2 GFAP C5 HMOX1 ABCC8 IL18 AQP1 CP AVPR1A NPPB VEGFA
CRP MMP9 MYL9 NTN1 AQP4
